(R)-aminopropanol dehydrogenase activity
Escherichia coli K-12, Gene Ontology annotations

Catalysis of the reaction: (R)-1-aminopropan-2-ol + NAD+ = aminoacetone + H+ + NADH.

Identifier: GO:0019147
Synonyms: L-aminopropanol dehydrogenase activity
Parent terms: is a oxidoreductase activity, acting on the CH-OH group of donors, NAD or NADP as acceptor
Aspect: molecular function
Evidence codes: EXP inferred from experiment; IDA direct assay; IEA electronic annotation

Genes annotated directly (1):
- gldA (L-1,2-propanediol dehydrogenase/glycerol dehydrogenase): enables, IDA PMID:359547; EXP PMID:3920199; EXP PMID:4385233; EXP PMID:6365902; 1 more
